Organism: Canis lupus familiaris
Source: Gene Ontology annotations
Aspect: molecular function
Evidence codes: IBA biological aspect of ancestor; IEA electronic annotation

Genes annotated directly (1):
- GSS: enables, IEA; IBA

GO term: glutathione synthase activity
Catalysis of the reaction: L-gamma-glutamyl-L-cysteine + ATP + glycine = ADP + glutathione + 2 H+ + phosphate.
Identifier: GO:0004363
Parent terms: is a acid-amino acid ligase activity; is a non-ribosomal peptide synthetase activity
